Organism: Homo sapiens
Source: Enrichr library Orphanet Augmented 2021
Set type: genes associated with a disease
Resource: http://www.orphadata.org/

Genes (101):
ABCC8 ADCY1 ADCY5 ADCYAP1R1 ADGRL3 ANK2 ASTN1 ATP1A2 BRINP1 C14orf132 CADM3 CDO1 CHRD CHST1 CNTFR CNTN2 CPE CSRNP3 CTNNA3 CTNND2 DCLK1 DIP2C DUSP26 ENTREP1 FAM13C
FRZB GALNT17 GFRA1 GPRC5B GRIK3 GUCY1A2 HMGCLL1 ID4 IGSF21 ITGA7 KALRN KCNIP1 KIF1A LGI4 LINGO1 LRFN5 LRRC4B LRRTM1 LRRTM3 MAP6 MAPK10 MAPK4 MCF2L NDRG4 NEO1
NFASC NTRK2 OLFM1 OPCML PALM PCDH19 PCDHB15 PCDHB4 PCP4 PDZRN3 PHYHIPL PLP1 PPP1R1A PRIMA1 PTH1R PTPN5 PTPRD PTPRT RASL12 RBFOX1 RCAN2 RGS11 RGS7BP RIMS4 SCN4B
SEMA5B SEMA6D SHC2 SHISA6 SLC22A17 SLC6A1 SMIM10L2B SMOC2 SNAP91 SOBP SORBS1 SPARCL1 STOX2 SYNDIG1 SYT7 TAFA5 TCEAL2 TCEAL5 TMEM132C TMEM178A TMEM179 TRIL TTBK1 UBE2QL1 WNK2
ZNF423

Gene set: Familial dyskinesia and facial myokymia ORPHA:324588
